adhesion of symbiont to host
Canis lupus familiaris, Gene Ontology annotations

The attachment of a symbiont to its host via either adhesion molecules, general stickiness, or other mechanisms. The host is defined as the larger of the organisms involved in a symbiotic interaction.

Identifier: GO:0044406
Synonyms: adhesion to other organism involved in symbiotic interaction
Parent terms: is a biological process involved in interaction with host
Child terms with annotated genes: adhesion of symbiont to host cell (6)
Aspect: biological process
Evidence codes: IEA electronic annotation

Genes annotated directly (1):
- NECTIN2 (nectin cell adhesion molecule 2): involved in, IEA

Further genes annotated to more specific terms (5):
- ACE2 (angiotensin converting enzyme 2)
- GAS6 (growth arrest specific 6)
- LRRC15 (leucine rich repeat containing 15)
- PVR (PVR cell adhesion molecule)
- TMPRSS2 (transmembrane serine protease 2)
